Organism: Canis lupus familiaris
Source: Gene Ontology annotations
Aspect: cellular component
Evidence codes: IBA biological aspect of ancestor; IEA electronic annotation; ISS sequence or structural similarity

Genes annotated directly (3):
- CCDC88C (coiled-coil domain containing 88C): is active in, IEA
- FBF1 (Fas binding factor 1): colocalizes with, IEA
- RHOA (ras homolog family member A): located in, ISS

Genes annotated directly: located in, IEA (11):
SAPCD2, A0A8I3PVI5, CLDN3, CLDN19, NHERF4, SHROOM4, CTNNB1, PVR, PARD3, CRB1, CGNL1

Genes annotated directly: is active in, IBA | located in, IEA (9):
AJM1, CCDC85C, CDH1, LOC489647, NECTIN2, NECTIN3, PARD3B, SHROOM1, SHROOM3

Further genes annotated to more specific terms (95):
IGSF5 POPDC1 ILDR2 CLDN5 LSR CLDN1 PARD6G FZD5 RPGRIP1L TJP1 RAP2C RAP2B MPDZ MAGI1 ECT2 JAM2 TACSTD2 AMOTL2 CYTH3 FRMD4B CLDN11 OCEL1 CLDN18 PARD6B LIN7A
TBCD TJP2 MPP7 DLG1 CLDN15 PALS1 CLDN17 CLMP CLDN20 MAGI3 DSG3 CLDN16 CLDN25 CXADR APC C1QTNF5 CLDN2 POPDC3 JAM3 CLDN8 SH3BP1 F11R ANK3 WNK4 PLEKHA7
TJP3 NPHP1 WWTR1 CRB2 UBN1 YAP1 JAML EPCAM CAMSAP3 AMOT ESAM CLDN6 VAPA MAGI2 CLDN14 POPDC2 PATJ CLDN24 ARHGEF2 LOC482919 PARD6A OCLN CLDN9 LIN7B CLDN10
ILDR1 CLDN12 ASH1L CGN SYMPK POF1B RAB13 CDH5 CLDN4 LIN7C PDCD6IP TRAF4 PRKCZ AMOTL1 CRB3 FRMD4A ARHGAP17 VASP CLDN7 MARVELD2

GO term: apical junction complex
A functional unit located near the cell apex at the points of contact between epithelial cells, which in vertebrates is composed of the tight junction, the zonula adherens, and desmosomes and in some invertebrates, such as Drosophila, is composed of the subapical complex (SAC), the zonula adherens and the septate junction. Functions in the regulation of cell polarity, tissue integrity and intercellular adhesion and permeability.
Identifier: GO:0043296
Synonyms: apical cell junction complex; apical junction
Parent terms: is a cell-cell junction
Child terms with annotated genes: zonula adherens (3); bicellular tight junction (99); subapical complex (4)
